Organism: Rattus norvegicus
Source: Gene Ontology annotations
Aspect: biological process
Evidence codes: ISO sequence orthology

Genes annotated directly (2):
- Cnr2 (cannabinoid receptor 2): involved in, ISO
- F2r (coagulation factor II (thrombin) receptor): involved in, ISO

GO term: trans-synaptic signaling by endocannabinoid, modulating synaptic transmission
Cell-cell signaling between presynapse and postsynapse, via the release and reception of endocannabinoid ligands, that modulates the synaptic transmission properties of the synapse.
Identifier: GO:0099553
Parent terms: is a trans-synaptic signaling by endocannabinoid; is a trans-synaptic signaling by lipid, modulating synaptic transmission
